Organism: Homo sapiens
Source: Harmonizome dataset Pathway Commons Protein-Protein Interactions
Set type: interacting protein
Association: protein-protein associations from low-throughput or high-throughput protein-protein interaction data
Measurement: association by data aggregation

Genes (82):
ACACA, BAG2, CAD, CAPZB, CCT2, CCT3, CCT4, CCT5, CCT6A, CCT7, CCT8, CDCA4, DCD, DDX17, DDX3X, DSG1, DSP, EEF1A2, ELAVL1, H1-4, HCFC1, HNRNPK, HNRNPU, HSPA1B, HSPA5,
HSPA8, HSPA9, IQGAP1, IRS4, JUN, JUP, KRT1, KRT10, KRT14, KRT16, KRT2, KRT5, KRT6A, KRT6B, KRT9, MAP7, MCCC2, MTREX, MYL6, NME2, PC, PPP2CA, PPP2CB, PPP2R1A, PPP2R1B,
PPP2R2B, PPP4C, PRDX1, PTK2B, RBM7, RECQL4, RPL11, RPL17, RPL23, RPL24, RPS11, RPS14, RPS23, RPS27, RPS4X, RPS6, S100A7, S100A8, SERTAD4, SIK2, SKA1, SKA2, SKA3, SUGP2, TCP1,
TRIM28, TUBB, TUBB4B, TUFM, UBA52, ZC3HAV1, ZCCHC8

Set: RBMXL1
RNA binding motif protein, X-linked-like 1. This gene represents a retrogene of RNA binding motif protein, X-linked (RBMX), which is located on chromosome X. While all introns in the coding sequence have been processed out compared to the RBMX locus, the ORF is intact and there is specific evidence for transcription at this location. The preservation of the ORF by purifying selection in all Old World monkeys carrying it suggests that this locus is likely to be functional, possibly during male meiosis when X chromosomal genes are silenced or during haploid stages of spermatogenesis. This gene shares 5' exon structure with the cysteine conjugate-beta lyase 2 locus on chromosome 1, but the coding sequences are non-overlapping. Alternative splicing results in two transcript variants. [provided by RefSeq, Jun 2009] (NCBI Entrez Gene Database, 494115)
Link: http://www.ncbi.nlm.nih.gov/gene/494115
